nucleotide-sugar biosynthetic process
Rattus norvegicus, Gene Ontology annotations

The chemical reactions and pathways resulting in the formation of nucleotide-sugars, any nucleotide-carbohydrate in which the distal phosphoric residue of a nucleoside 5'-diphosphate is in glycosidic linkage with a monosaccharide or monosaccharide derivative.

Identifier: GO:0009226
Synonyms: nucleotide-sugar anabolism; nucleotide-sugar biosynthesis; nucleotide-sugar formation; nucleotide-sugar synthesis
Parent terms: is a nucleotide-sugar metabolic process; is a carbohydrate derivative biosynthetic process; is a nucleoside phosphate biosynthetic process
Child terms with annotated genes: UDP-N-acetylglucosamine biosynthetic process (10); CMP-N-acetylneuraminate biosynthetic process (4); UDP-glucuronate biosynthetic process (1); GDP-mannose biosynthetic process (5); UDP-D-xylose biosynthetic process (1); CMP-keto-3-deoxy-D-manno-octulosonic acid biosynthetic process (1); GDP-L-fucose biosynthetic process (6)
Aspect: biological process
Evidence codes: IEA electronic annotation

Genes annotated directly (1):
- Gfus (GDP-L-fucose synthase): involved in, IEA

Further genes annotated to more specific terms (26):
Cmas, Fcsk, Fpgt, Fuom, Gfpt1, Gfpt2, Gmds, Gmppa, Gne, Gnpda1, Gnpda2, Gnpnat1, Gnpnat1-ps1, Hk1, Mpi, Nagk, Nanp, Nans, Pgm3, Pmm1, Pmm2, Slc35c1, Uap1, Uap1l2, Ugdh,
Uxs1
